Transcription factor: ZNF630 (zinc finger protein 630)
Species: Homo sapiens
Database: ChEA3 tissue library, brain
Content: genes co-expressed with the factor in samples of this tissue

Co-expressed genes (300):
RP5-908D6.1, RP11-781M16.1, KCNMB2, LLNLF-18A12.1, EI24P4, GLTPP1, PSMA2P2, CPA2, PGA5, TMCO2, CCR9, RP11-420A21.1, ZNF44, HDGFP1, OR7A3P, OR2W5, CYCSP43, CH507-216K13.1, RP11-974F13.1, SYNCRIP, CHURC1, DPH5, RP11-757O6.7, CEP41, RP11-539G18.1,
OR8S1, EML1, RASGEF1B, CDRT15P14, MOB4, TPST1, ATP8A2P3, RP11-154P18.2, ASAH1, SRP68P3, RP11-318C24.1, PATE2, CACNA2D3, ING4, AL590235.1, AC131263.1, LECT2, MRPL45, RP11-278L15.6, PCDHB11, SEMA4A, GSPT2, RPL29P12, PGA4, LDHAL6CP,
RP11-93K22.1, FYB2, CD300LD, LDHAL6A, C5orf46, MAPK6P3, SIGLEC1, PRLHR, RP11-460G11.2, RAD50, ZNF662, SDHAP3, FKBP6, RP11-302B13.5, DDX5, RP5-1000K24.2, SIAH3, AASDHPPT, AC002429.5, ATP5F1CP1, SLC9A7P1, CD200, PPIAP19, AKR1B15, CAPN13,
LLNLR-285B5.1, TMEM87A, RPS27P29, C2CD4A, BORCS7, CAPZA1, DNAJA1, C14orf39, SAXO5, MINDY3, EEF1A1P14, YIPF7, ZC3HAV1L, EEF1A1P2, LA16C-306E5.1, FBXO48, TRPV3, OTOA, PLA2G2D, LCLAT1, EIF3LP2, USP33, ZNF890P, SNRPCP2, SLC25A34,
CYP4B1, MOCS3, ZNF728, NAV3, RINL, SBDSP1, CTB-167G5.6, TBCC, STK33P1, GABRR3, RP11-44F14.1, HNRNPA1P12, AIPL1, F2RL3, FER1L4, SEC22A, AC073333.1, AL136097.1, SLC6A20, THYN1, CCT8, FCN1, LINC02898, GLRA1, ZNF286A,
GVQW1, SLC31A1P1, DNAJB7, EIF3FP3, ICAM4, ELOA, LRRC74B, SIRPD, GSG1, LILRB1, SEC14L6, CELA3B, RPSAP26, DHRS9, PI4KAP2, EEF1A1P13, HCAR1, SYNJ2BP-COX16, RP11-333E13.4, RP11-885L14.1, GINM1, CCSAP, CTC-559E9.6, ZIM3, CD300LG,
ESR1, UBE2V1P6, ACTL11P, DLX5, SKIDA1, HSP90AA6P, CFAP69, FUT1, ZNF426, CTD-2514C3.1, MORF4L1, ZNF33A, PPP1R12A, KCP, LRRC75B, EEF1A1P6, AC007318.5, MR1, CR1, ME2, DAW1, PRRG4, C4orf36, RPL7P24, PGA3,
RP11-568K15.1, RPL7P61, PARP15, ZNF619, ACSM2A, RAD51B, POU2F3, FFAR2, CDH12P2, SLC14A2, RHOJ, EEF1A1P1, NSMCE1, FBXO28, SLC35E2B, EYS, CSPG4P12, CACNG2, EEF1A1P19, ZKSCAN2, PDE6A, ZNF518B, HPN, HBS1L, UBTFL3,
KLRK1, DLX2, RP11-665C16.8, SLC51A, C9orf72, PTEN, EEF1A1P9, RPL17P2, PRORSD1P, PATE4, TSC22D2, PCMTD1, ZNF479, MTATP6P2, CHST5, STAB2, BCL10, CEP162, ARL6IP1P2, PSAT1P4, TUBA1A, BAG4, TP53INP1, C5AR2, AEBP2,
STARD8, EEF1A1P11, RP11-526A4.1, TLCD2, MIR1915HG, LY9, LMLN, TRIM73, KLHL6, CNEP1R1, CLK1, KCNV1, RP11-10O17.1, ACADL, RCOR3, TECRL, CASP10, MARCKSL1P2, NCF1, CIROZ, AC073065.3, MIER1, CSTPP1, VNN3P, SLC15A1,
KCNE4, IL12RB1, RDH16, GSDMD, SRSF6, LGALS17A, IQCF3, RP11-349N19.2, NCKAP1L, RP11-296P7.4, MAP1B, CA6, CEBPZ, XKR9, MBOAT2, ADGRL4, PTGIR, SLITRK1, RP11-677M14.6, RAB6C-AS1, SIGLEC6, WTAP, SLC13A1, ENAH, ANKRD30B,
KLRD1, AGXT, GRAMD4P3, SLC26A4, TTPAL, IL5RA, CTD-2021A8.2, ETNK1, HPSE, EAPP, BNIP3L, HTN3, ZKSCAN8, SEPTIN7P9, CRCP, RP11-26H16.1, CSNK1A1, ALS2, RERG, ZC3H11D, HNRNPCP1, DNAH2, LLNLF-187D8.1, GSTO2, STRN3
